# 15980968-Table2b

Organism: Homo sapiens
Source: Harmonizome dataset GeneSigDB Published Gene Signatures
Set type: PubMedID
Association: gene-PubMedID associations by PubMedID of publication reporting gene signature
Measurement: association by data aggregation

Genes (41):
- YWHAH (tyrosine 3-monooxygenase/tryptophan 5-monooxygenase activation protein eta)
- CD80 (CD80 molecule)
- AQP8 (aquaporin 8)
- LAIR1 (leukocyte associated immunoglobulin like receptor 1)
- SNAPC1 (small nuclear RNA activating complex polypeptide 1)
- ITGA3 (integrin subunit alpha 3)
- ATP1A3 (ATPase Na+/K+ transporting subunit alpha 3)
- NRTN (neurturin)
- IRS1 (insulin receptor substrate 1)
- SMPD2 (sphingomyelin phosphodiesterase 2)
- PFN1 (profilin 1)
- ATP5F1D (ATP synthase F1 subunit delta)
- ECM2 (extracellular matrix protein 2)
- SMARCD1 (SWI/SNF related BAF chromatin remodeling complex subunit D1)
- LOXL1 (lysyl oxidase like 1)
- SNAPC3 (small nuclear RNA activating complex polypeptide 3)
- MAP4K2 (mitogen-activated protein kinase kinase kinase kinase 2)
- FYN (FYN proto-oncogene, Src family tyrosine kinase)
- BCL10 (BCL10 immune signaling adaptor)
- SNRPB2 (small nuclear ribonucleoprotein polypeptide B2)
- TUBG1 (tubulin gamma 1)
- INSL3 (insulin like 3)
- PPM1G (protein phosphatase, Mg2+/Mn2+ dependent 1G)
- EPHX1 (epoxide hydrolase 1)
- HMGN2 (high mobility group nucleosomal binding domain 2)
- RNASE4 (ribonuclease A family member 4)
- AMH (anti-Mullerian hormone)
- SLC10A1 (solute carrier family 10 member 1)
- KRT17 (keratin 17)
- GTF2F1 (general transcription factor IIF subunit 1)
- GDI2 (GDP dissociation inhibitor 2)
- SNCG (synuclein gamma)
- INSIG1 (insulin induced gene 1)
- SHOX (SHOX homeobox)
- ADCYAP1 (adenylate cyclase activating polypeptide 1)
- FBN1 (fibrillin 1)
- ESRRA (estrogen related receptor alpha)
- INPPL1 (inositol polyphosphate phosphatase like 1)
- ADRA1B (adrenoceptor alpha 1B)
- ACTN1 (actinin alpha 1)
- GNRHR (gonadotropin releasing hormone receptor)

Study: PMID:15980968
Link: http://genesigdb.org/genesigdb/signaturedetail.jsp?signatureId=15980968-Table2b
